Organism: Rattus norvegicus
Source: Enrichr library MoTrPAC 2023
Set type: genes responding to endurance training in rat tissues
Resource: https://motrpac-data.org/

Up-regulated or higher (10):
- AABR07016428.1
- AABR07017626.1
- AABR07051716.1
- AABR07065895.1
- Cpne1 (copine 1)
- Dcun1d2 (defective in cullin neddylation 1 domain containing 2)
- Gdf1 (growth differentiation factor 1)
- Gsto2 (glutathione S-transferase omega 2)
- Hdac6 (histone deacetylase 6)
- LOC103690173

Down-regulated or lower (9):
Eif3h Rin1 Smarcb1 LOC108348096 AABR07027451.1 AABR07065750.2 Prss3 AABR07027447.1 Phyhip

Gene list: T67-Small-Intestine Male 2W
